KHSRP HepG2
Homo sapiens, ENCODE eCLIP, as collected in the RBP Gene Set Collection v1.0

Content: genes whose RNA carries reproducible eCLIP peaks of the protein in the named cell line

Bound RNAs (1693):
A1CF, A2M, ABCA1, ABCA11P, ABCB4, ABCD3, ABI1, ACACA, ACAD11, ACADSB, ACBD6, ACIN1, ACOX1, ACSL3, ACSL4, ACSM3, ACSS3, ACTR2, ACTR3, ADAM10, ADAM17, ADAM9, ADD3, ADGRA3, ADGRG6,
ADK, ADNP, ADNP2, AEBP2, AFDN, AFF4, AGAP1, AGBL3, AGFG1, AGPAT3, AGPS, AGRN, AHCTF1, AHR, AHSA2P, AIMP1, AK3, AKAP13, AKAP9, AKIRIN1, AKNAD1, AKR1C1, AKR1C2, AKR1C3, ALDH3A2,
AMD1, ANAPC1, ANAPC4, ANAPC5, ANKHD1, ANKHD1-EIF4EBP3, ANKRD10, ANKRD11, ANKRD12, ANKRD13A, ANKRD17, ANKRD36, ANKRD36C, ANKZF1, ANXA4, ANXA5, AOPEP, AP1AR, AP1G1, AP2A2, AP3S1, APOB, APOH, APOL2, APPBP2,
APRG1, AQR, ARCN1, ARF3, ARFGEF2, ARHGAP12, ARHGAP18, ARHGAP5, ARHGEF10L, ARHGEF28, ARID1B, ARID2, ARID3A, ARID4A, ARID4B, ARIH1, ARL14EP, ARL5A, ARL5B, ARL6IP6, ARMC8, ARMH4, ARPC3, ARSB, ASB1,
ASB3, ASGR1, ASGR2, ASMER1, ASPH, ASXL1, ASXL2, ATAD1, ATAD2, ATAD2B, ATE1, ATF2, ATF7IP2, ATG12, ATG3, ATG4B, ATIC, ATL2, ATM, ATOSA, ATP11A, ATP13A3, ATP5F1C, ATP7B, ATRX,
ATXN1, ATXN2, ATXN2L, AUH, AVL9, B4GALT5, BAAT, BAG4, BAZ1A, BAZ2B, BBX, BCL2L1, BCL2L11, BCL6, BCLAF1, BCOR, BDP1, BFAR, BHLHE40, BIRC6, BKGD, BLOC1S5-TXNDC5, BLTP1, BLTP3A, BMPR1A,
BMPR2, BMS1, BMS1P4, BMS1P4-AGAP5, BPHL, BPNT2, BPTF, BRAF, BRIP1, BRMS1L, BRPF3-AS1, BRWD1, BTBD1, BUB1, BZW1, C1GALT1, C2CD5, C2orf42, C5orf24, C6orf62, C8A, CAAP1, CADM1, CALCRL-AS1, CALM2,
CAMK2D, CAMKMT, CAND1, CAPN7, CAPRIN1, CAPZA1, CARNMT1, CASD1, CASK, CBFA2T2, CBLB, CBR4, CCAR1, CCAR2, CCDC127, CCDC14, CCDC144NL-AS1, CCDC50, CCDC66, CCDC82, CCDC88A, CCNB1IP1, CCNC, CCNG2, CCNL1,
CCNL2, CCNT2, CCT2, CCT3, CCT5, CCT6A3P, CCZ1P1, CD2AP, CD46, CDC123, CDC14B, CDC42, CDC50A, CDCA7, CDH2, CDHR3, CDK1, CDK12, CDK13, CDK17, CDK5RAP3, CDK6, CDKAL1, CEACAM1, CEMIP2,
CENPC, CENPK, CEP290, CEP295, CEP43, CEP57, CEP72, CEP78, CEP95, CEPT1, CFI, CFLAR, CGGBP1, CHASERR, CHD1L, CHD2, CHD7, CHD9, CHDH, CHKA, CHORDC1, CHPT1, CIP2A, CKAP5, CLASP1,
CLASP2, CLCC1, CLINT1, CLK1, CLPX, CLTC, CMIP, CNOT1, CNOT2, CNOT4, CNOT6L, CNOT7, CNOT9, COA1, COBLL1, COG2, COG3, COL18A1, COMMD10, COP1, COPA, COPB2, COX11, COX16, CP,
CPE, CPLX2, CPNE1, CPSF6, CREBZF, CRLS1, CSDE1, CSE1L, CSNK1A1, CSNK1G3, CSNK2A1, CSPP1, CSTF3, CTBP1, CTDSPL, CTDSPL2, CTNNB1, CTTN, CUL3, CUL4A, CWC22, CXXC5, CYGB, CYP27A1, CYTH1,
DAPK1, DARS1, DAZAP1, DCAF13, DCAF16, DCAF17, DCAF6, DCAF8, DCBLD1, DCDC2, DCTN6, DCUN1D4, DDAH1, DDHD1, DDHD2, DDI2, DDIT4, DDX17, DDX18, DDX19B, DDX3X, DDX3Y, DDX42, DDX46, DDX5,
DEK, DENND1A, DENND4A, DENND4C, DENND5B, DGCR8, DHCR24, DHFR, DHX15, DHX30, DHX36, DHX8, DHX9, DIDO1, DIP2B, DIP2C, DIS3, DKK1, DLC1, DLEU1, DLEU2, DLG1, DLGAP4-AS1, DMTF1, DNAAF9,
DNAJA1, DNAJB11, DNAJC13, DNAJC5, DNM1L, DOCK5, DOCK7, DOCK7-DT, DPM1, DPP8, DPY19L3, DPY30, DR1, DRAM2, DSC2, DSCAML1, DST, DUSP16, DUSP22, DUT, DYNC1I2, DYNC1LI2, DYNLL2, E2F5, EARS2,
ECHDC1, ECHS1, ECPAS, ECT2, EED, EEF1A1, EEF1AKMT2, EEF1D, EEF1E1, EEF1E1-BLOC1S5, EFHC1, EHBP1, EHMT2, EIF2A, EIF2AK4, EIF3A, EIF3M, EIF4A1, EIF4A2, EIF4G3, EIPR1, ELF1, ELF2, ELL2, ELOVL6,
ELP1, ELP2, EML4, ENC1, ENOSF1, ENPP1, ENPP3, EP300, EPAS1, EPB41, EPB41L2, EPB41L5, EPC1, EPM2AIP1, EPS15, EPS8, ERBIN, ERCC6L2, ERGIC3, ERICH1, ERO1A, ERRFI1, ESF1, ESYT2, ETAA1,
ETNK1, EWSR1, EXOC3L4, EXOC5, EXOC6B, EXOSC8, EXOSC9, EXT1, EZH2, F5, FAM120A, FAM133B, FAM135A, FAM169A, FAM222B, FAM91A1, FANCA, FANCL, FARP1, FARSB, FASTKD5, FAT1, FBXL21P, FBXL4, FBXL5,
FBXO11, FBXO22, FBXO31, FBXO38, FBXO7, FBXO9, FBXW2, FBXW7, FDFT1, FEM1B, FER, FEZ2, FIP1L1, FIRRE, FLVCR1, FMC1-LUC7L2, FMNL2, FMR1, FN1, FN3KRP, FNBP1L, FNDC3A, FNDC3B, FNIP1, FNTA,
FOXJ3, FOXN2, FOXO1, FOXP1, FRA10AC1, FRAS1, FREM1, FSBP, FSD1L, FSIP2-AS1, FTCD, FTO, FTX, FUBP1, FUS, FXR1, FXYD2, G2E3, G3BP2, GABPB1-AS1, GALK2, GART, GAS2, GAS5, GASK1B,
GBE1, GCC2, GCFC2, GCLC, GDI2, GEN1, GFPT1, GHITM, GIGYF2, GINS1, GK, GLG1, GLRX3, GLS, GLUD1, GMCL1, GMDS, GMNN, GMPS, GNA13, GNB1, GNPAT, GOLGA4, GOLIM4, GOPC,
GPAM, GPATCH2, GPATCH8, GPBP1, GPBP1L1, GPC3, GPC6, GPHN, GRAMD1A, GRB14, GREB1, GSAP, GSPT1, GTF3C2-AS2, GTF3C3, GTPBP6, GUF1, GUSBP1, H3-3A, HACE1, HADHB, HAL, HCG18, HDAC2, HDAC4,
HDLBP, HEATR3, HEATR5A, HECTD1, HECTD4, HELLS, HELZ, HERC4, HERPUD1, HIF1A, HIF1AN, HIGD1A, HIPK3, HK2, HLF, HMGA2, HMGCR, HMGCS1, HMGN1, HMGN4, HNF4A, HNMT, HNRNPA0, HNRNPA1, HNRNPA2B1,
HNRNPA3, HNRNPC, HNRNPD, HNRNPDL, HNRNPH1, HNRNPH3, HNRNPK, HNRNPL, HNRNPLL, HNRNPU, HOMEZ, HOOK3, HP1BP3, HS2ST1, HS3ST3B1, HSD17B12, HSD17B4, HSD17B7P2, HSP90B1, HSPA1B, HSPA9, HSPD1, HTT, HYCC1, HYCC2,
IARS1, IBTK, ICE1, ICE2, ID2, IDH1, IFRD1, IGF2BP1, IGF2BP2, IGF2BP3, IKZF5, IL6ST, IMMP1L, IMMP2L, IMMT, IMPA1, IMPA2, INSIG2, INSR, INTS13, INTS2, INTS6, INVS, IP6K2, IPO5,
IPO7, IPO9, IREB2, IRF2BPL, IST1, ITCH, ITFG1, ITGA2, ITGAV, ITPR2, ITPRID2, ITSN1, IVNS1ABP, IWS1, JMJD1C, JPX, JUN, KANSL1L, KANSL3, KAT6B, KCMF1, KCNQ1OT1, KCTD3, KDM1A, KDM3A,
KDM4C, KDM5A, KDM5B, KDM6A, KDM7A, KIAA1958, KIDINS220, KIF1B, KIF5B, KIZ, KLC1, KLF3, KLHDC10, KLHDC2, KLHL23, KLHL9, KMT2A, KMT2C, KMT2E, KMT2E-AS1, KPNA4, KPNA5, KRIT1, KTN1, KYNU,
LAMTOR5-AS1, LANCL1, LAPTM4B, LARP1, LARP1B, LARP4B, LATS1, LCOR, LCORL, LDHA, LEMD3, LEPROTL1, LGR4, LIFR, LIMS1, LIN28B, LIN54, LIN7C, LINC00205, LINC00261, LINC00511, LINC00963, LINC01118, LINC01250, LINC01355,
LINC02008, LINC02289, LINS1, LMAN1, LMBR1, LMO7, LNCAROD, LNPEP, LNPK, LONP2, LPCAT1, LPGAT1, LRCH3, LRCH4, LRIF1, LRMDA, LRPPRC, LRRC40, LRRC8D, LRRFIP1, LSM14A, LUC7L2, LUC7L3, LYPLAL1, MACROD1,
MAGI1, MAGI1-IT1, MAGI2, MALAT1, MALT1, MAN1A1, MAN2A1, MAP2K4, MAP3K1, MAP3K2, MAP3K4, MAP3K7, MAP4K3, MAPK1, MAPK14, MAPKAPK5, MARCHF6, MARCHF7, MARK3, MAST2, MATR3, MBD5, MBIP, MBNL1, MBNL2,
MBNL3, MBTD1, MBTPS1, MCEE, MCM3, MDH1, MDM2, MED1, MED13, MED23, MED6, MEF2A, MEMO1, MERTK, METAP1, METTL15, METTL3, METTL9, MFF, MFN1, MGA, MGAT4A, MGAT5, MGST2, MIA2,
MIA3, MICU3, MIER3, MINDY3, MIPOL1, MIR103A2, MIR17HG, MIR19A, MIR222HG, MIR29B2CHG, MIR3142HG, MIR34AHG, MIR4453HG, MIR558, MIRLET7A1HG, MIRLET7IHG, MITD1, MKLN1, MLH1, MLH3, MLLT10, MLXIP, MMADHC-DT, MMS19, MNAT1,
MON2, MORF4L1, MPV17L, MRE11, MRPL22, MRPL50, MRPS16, MRPS27, MRPS31, MRTFB, MSANTD2, MSH6, MSL1, MSL2, MSMO1, MTA3, MTAP, MTCO1P12, MTF2, MTG2, MTHFD1L, MTHFD2, MTHFS, MTM1, MTMR2,
MTPAP, MTR, MTRF1, MTRR, MTUS1, MTX2, MXD1, MYEF2, MYH10, MYO1B, MYO5C, MYSM1, N4BP2, N4BP2L1, N4BP2L2, NAA15, NAA25, NAA35, NAA50, NAB1, NABP1, NAE1, NAF1, NAMPT, NAP1L1,
NAP1L4, NAPB, NARS1, NBAS, NBR2, NCAPG, NCBP3, NCKAP1, NCOA2, NCOA3, NCOA4, NCOA5, NCOA6, NCOR1, NDEL1, NDRG1, NDUFS1, NDUFV3, NEAT1, NEDD4L, NEDD8, NEDD8-MDP1, NEDD9, NEK3, NEK6,
NELFCD, NEMF, NET1, NF1, NFAT5, NFE2L2, NFIA, NFYA, NGLY1, NHLRC2, NHLRC3, NHSL1, NIPA2, NIPBL, NKD1, NKTR, NNT-AS1, NOAZFP, NOC3L, NOL10, NOL11, NOL8, NOP58, NORAD, NPC1,
NPC1L1, NPEPPS, NPHP3, NPHP3-ACAD11, NPM1, NPSR1-AS1, NPTN, NR1H4, NR6A1, NRDC, NREP, NRIP1, NSD2, NSRP1, NT5C2, NT5C3A, NUBPL, NUCLEOLIN, NUDCD1, NUFIP2, NUMB, NUP107, NUP153, NUP155, NUP160,
NUP214, NUP35, NUP42, NUP54, NUP58, OAZ1, OCIAD1, OFD1, OGA, OGT, OLA1, OPA1, ORC4, ORC6, ORMDL1, OSBPL9, OSER1, OSMR, OVOL2, OXR1, P4HA1, PABPC4, PACS2, PAFAH1B1, PAH,
PAK2, PAN3, PANK1, PANK2, PANK3, PAPOLA, PARD3, PARD6B, PARG, PARGP1, PARP11, PAWR, PAXBP1, PCBP2, PCCA, PCID2, PCK1, PCM1, PCMTD1, PCMTD2, PCNA, PCNX1, PCNX4, PDCD4, PDE4D,
PDHX, PDIA3, PDK1, PDLIM5, PDS5A, PDXDC1, PDXDC2P, PDXDC2P-NPIPB14P, PECR, PEG10, PELI1, PFKFB4, PGK1, PGM3, PHC3, PHF10, PHF14, PHF20L1, PHF3, PHIP, PHKA2, PHKB, PHLPP1, PHOSPHO2, PHRF1,
PHYHIPL, PIAS1, PIAS2, PICALM, PIGF, PIGU, PIK3CA, PIKFYVE, PIP5K1A, PITPNB, PKN2, PKP4, PLCB1, PLD1, PLD5P1, PLEKHA1, PLK4, PLOD2, PNISR, PNN, PNPLA3, POLG2, POLR2B, POM121, PPA1,
PPARG, PPFIA1, PPHLN1, PPIG, PPIL3, PPIL4, PPIP5K2, PPM1B, PPM1H, PPP1CB, PPP1R3E, PPP1R9A, PPP2R2D, PPP2R5A, PPP3CB, PPP3R1, PPP4R1, PPP4R2, PPP4R3A, PPP4R3B, PPP4R4, PPP6R3, PPWD1, PRAG1, PRDM10,
PRDM16, PREPL, PRH1, PRKAA2, PRKAB2, PRKACB, PRKAR1A, PRKDC, PRMT7, PROSER1, PROX1, PRP4K, PRPF18, PRPF3, PRPF38B, PRPF39, PRPF40A, PRPSAP2, PRR4, PRRC1, PRRC2C, PRTG, PRXL2A, PSMA3-AS1, PSMA6,
PSMA7, PSMB1, PSMC6, PSMD1, PSMD12, PSMD14, PSMD7, PSME4, PSMG1, PSPC1, PTBP2, PTBP3, PTCD3, PTCHD4, PTEN, PTK2, PTP4A1, PTPN12, PTPN2, PTPN4, PTPRA, PTPRK, PTPRM, PTPRN2, PTS,
PTTG1IP, PUM1, PUM2, PUM3, PURPL, PUS10, PVT1, PYGL, QKI, QSOX2, R3HDM1, R3HDM2, RAB10, RAB12, RAB14, RAB18, RAB1A, RAB28, RAB2B, RAB30-DT, RAB3GAP1, RAB3GAP2, RAB5A, RAB6A, RABGAP1,
RABGAP1L, RABGGTB, RAC1, RAD21, RAD23B, RAD50, RAD51AP1, RAD51B, RAD54B, RALGAPA1, RALGAPA2, RALGPS2, RANBP2, RANBP9, RAPGEF5, RAPGEF6, RARS1, RARS2, RB1CC1, RBBP6, RBFOX2, RBM12, RBM12B, RBM25, RBM26,
RBM3, RBM33, RBM39, RBM5, RBM6, RBMS1, RBPMS, RC3H1, RC3H2, RCC1, RCC2, RCOR1, RCOR3, REEP5, RELN, REPS1, RERE, REST, REV1, REV3L, RFC1, RFC3, RFX3, RFX7, RIC1,
RIF1, RINT1, RLF, RMDN1, RMP64, RNF111, RNF13, RNF146, RNF149, RNF215, RNF216, RNF220, RNF43, ROBO1, ROCK1, ROCK2, RPAP2, RPE, RPL21, RPL30, RPL31, RPL37A, RPL5, RPL6, RPL7,
RPRD1A, RPRD1B, RPS14, RPS24, RPS27A, RPS3, RPS4Y1, RPS6, RPS6KA3, RPS6KB1, RPS7, RRAGB, RRBP1, RREB1, RSBN1L, RSPRY1, RSRP1, RTCA, RTN4, RYBP, SACK1D, SACM1L, SAMD5, SAP130, SART3,
SASS6, SAT1, SBF2, SBNO1, SBNO2, SCAF11, SCAF4, SCAF8, SCARNA7, SCARNA9, SCFD1, SCLY, SCML1, SCN1A, SCN9A, SDC2, SDE2, SEC23A, SEC23B, SEC24A, SEC31A, SEC61A1, SEC62, SECISBP2, SECISBP2L,
SEH1L, SELENOF, SEM1, SENP3-EIF4A1, SENP6, SEPSECS, SEPTIN10, SEPTIN7, SEPTIN7P13, SEPTIN9, SERBP1, SERGEF, SERINC3, SESTD1, SETD5, SF1, SF3B1, SF3B3, SFSWAP, SFT2D1, SFXN5, SGCE, SH3D19, SH3PXD2A, SH3YL1,
SHANK2, SHTN1, SIK3, SIRT5, SKI, SLC19A2, SLC20A2, SLC23A2, SLC25A13, SLC25A3, SLC25A33, SLC25A36, SLC25A46, SLC30A9, SLC33A1, SLC35A3, SLC35D1, SLC35F5, SLC44A5, SLC4A7, SLC5A9, SLC66A2, SLC7A2, SLC7A5, SLC9B2,
SLF2, SLMAP, SLTM, SMAD2, SMAD4, SMAD5, SMARCA1, SMARCA5, SMARCAD1, SMARCC1, SMARCE1, SMC6, SMCHD1, SMG1, SMG1P2, SMG1P5, SMOC1, SMURF2, SMURF2P1, SMYD3, SNAP23, SNHG14, SNHG3, SNHG32, SNORA63B,
SNRNP27, SNRNP48, SNRPB2, SNRPC, SNRPN, SNTB1, SNURF, SNX13, SNX4, SNX5, SOBP, SOCS5, SOCS6, SOD2, SON, SORBS2, SORL1, SORT1, SOS1, SOX5, SP140L, SPAG9, SPAST, SPG7, SPOPL,
SPOPL-DT, SPRED2, SPTBN1, SQLE, SRBD1, SRCAP, SREK1, SRP54-AS1, SRP9, SRPK1, SRRM1, SRRM2, SRSF1, SRSF10, SRSF11, SRSF2, SRSF4, SRSF5, SRSF6, SRSF7, SS18, SS18L1, SSH2, SSR1, ST20-MTHFS,
STAG2, STARD13, STARD4, STAU2, STEAP2, STK3, STRBP, STRN3, STT3A, STT3B, STX16, STX16-NPEPL1, STX18, STXBP4, STXBP5, STXBP6, STYX, SUB1, SUCO, SUGT1, SUN1, SUPT20H, SUPT3H, SUPV3L1, SUV39H2,
SUZ12, SUZ12P1, SYNCRIP, SYNJ2BP, SYNJ2BP-COX16, TAB1, TAB3, TACC1, TAF1, TAF11, TAF15, TAF1B, TAF1D, TANK, TAOK1, TARBP1, TARDBP, TAS2R14, TAS2R20, TAS2R30, TAS2R64P, TASOR, TASOR2, TBC1D14, TBC1D20,
TBC1D4, TBC1D8, TBCA, TBCK, TBL1X, TBL1XR1, TBP, TCAF1, TCEA3, TCERG1, TCF12, TCF7L2, TCFL5, TENT2, TENT4A, TERF1, TFB1M, TFG, TFPI, TGDS, TGFBR2, THOC1, THOC2, THRAP3, TIA1,
TIAL1, TIMP3, TJP2, TLK1, TLK2, TM2D1, TM9SF3, TM9SF4, TMA16, TMBIM4, TMCO6, TMEM135, TMEM161B, TMEM161B-DT, TMEM181, TMEM245, TMEM263, TMEM39A, TMEM41A, TMEM41B, TMEM45B, TMEM68, TMEM87A, TMF1, TMPO,
TMX3, TNFRSF21, TNKS, TNKS2, TNPO1, TNRC6A, TNS1, TNS3, TOB1, TOGARAM1, TOP1, TOP2B, TOP3A, TOPBP1, TOX3, TPP2, TRAP1, TRAPPC6B, TRAPPC8, TRIM24, TRIM71, TRIP12, TRMT11, TRNT1, TRPC1,
TRPM7, TSC22D2, TSFM, TSPYL4, TTC17, TTC19, TTC21B, TTC28, TTC3, TTC6, TTYH3, TUBA1C, TUBE1, TULP4, TUT4, TVP23C, TVP23C-CDRT4, TXLNGY, TXNDC5, TYW5, U2SURP, UACA, UBA2, UBA5, UBAP2L,
UBE2D3, UBE2E3, UBE2F-SCLY, UBE2G2, UBE2K, UBE2V2, UBE3A, UBE3C, UBE3D, UBOX5, UBP1, UBQLN1, UBQLN2, UBR2, UBR3, UBR4, UBR5, UBXN4, UCHL5, UGGT1, UGGT2, UGP2, UGT2B7, UHRF2, UICLM,
UMPS, UQCC1, URI1, USP10, USP16, USP22, USP24, USP3, USP31, USP34, USP40, USP47, USP48, USP7, USP9X, USP9Y, USPL1, UTP11, UTP15, UTRN, VAPA, VAPB, VAV2, VCF1, VDAC1,
VDAC2, VEZT, VGLL4, VMP1, VPS13A, VPS13B, VPS13C, VPS29, VPS37A, VPS45, VPS54, VPS8, VWCE, WAC, WAPL, WASHC4, WASL, WDFY1, WDFY2, WDFY3, WDR12, WDR26, WDR27, WDR33, WDR35,
WDR4, WDR43, WDR45B, WDR59, WDR75, WDSUB1, WEE1, WNK1, WSB1, WTAP, WWC2, WWOX, WWP1, XGY2, XPO1, XPO4, XPO6, XRCC5, XRN1, XRN2, XYLB, YAP1, YEATS2, YLPM1, YTHDC1,
YTHDC2, YTHDF1, YTHDF3, YWHAZ, ZBTB1, ZBTB38, ZC3H13, ZC3H15, ZC3H8, ZCCHC2, ZCCHC7, ZDHHC6, ZEB1, ZFAND1, ZFAND3, ZFAND6, ZFC3H1, ZFR, ZFTA, ZFX, ZFYVE16, ZGPAT, ZHX2, ZMAT3, ZMYM2,
ZMYM4, ZMYND8, ZNF100, ZNF117, ZNF121, ZNF138, ZNF148, ZNF189, ZNF195, ZNF207, ZNF248, ZNF281, ZNF292, ZNF326, ZNF37A, ZNF407, ZNF431, ZNF44, ZNF451, ZNF493, ZNF512, ZNF512B, ZNF516, ZNF518A, ZNF529,
ZNF638, ZNF644, ZNF652, ZNF655, ZNF680, ZNF721, ZNF770, ZNF780A, ZNF800, ZNF84, ZNF91, ZNRF1, ZNRF2, ZRANB2, ZRANB3, ZSWIM5, ZXDC, ZZZ3
